Organism: Homo sapiens
Source: Enrichr library Rare Diseases AutoRIF Gene Lists
Set type: genes associated with a disease
Resource: https://amp.pharm.mssm.edu/geneshot/

Genes (29):
- NLRP1 (NLR family pyrin domain containing 1)
- IL36RN (interleukin 36 receptor antagonist)
- STAT2 (signal transducer and activator of transcription 2)
- NODAL (nodal growth differentiation factor)
- AFP (alpha fetoprotein)
- TG (thyroglobulin)
- C2 (complement C2)
- GRP (gastrin releasing peptide)
- CARD14 (caspase recruitment domain family member 14)
- FRY (FRY microtubule binding protein)
- MKI67 (marker of proliferation Ki-67)
- GPT (glutamic--pyruvic transaminase)
- HLA-DQB1 (major histocompatibility complex, class II, DQ beta 1)
- TNF (tumor necrosis factor)
- HLA-B (major histocompatibility complex, class I, B)
- UCHL1 (ubiquitin C-terminal hydrolase L1)
- AGA (aspartylglucosaminidase)
- JAK3 (Janus kinase 3)
- ITCH (itchy E3 ubiquitin protein ligase)
- PDF (peptide deformylase, mitochondrial)
- DSG3 (desmoglein 3)
- STAT6 (signal transducer and activator of transcription 6)
- C3 (complement C3)
- MIA (MIA SH3 domain containing)
- PIP (prolactin induced protein)
- STAT4 (signal transducer and activator of transcription 4)
- BAD (BCL2 associated agonist of cell death)
- ICAM1 (intercellular adhesion molecule 1)
- HLA-DQA1 (major histocompatibility complex, class II, DQ alpha 1)

Gene list: Dermatitis herpetiformis familial
